microRNA set: galactosylgalactosylglucosylceramidase activity (GO:0017041)
Species: Mus musculus
Database: miEAA, GO Annotations indirect mature

microRNAs (26):
- mmu-miR-129-1-3p
- mmu-miR-129-2-3p
- mmu-miR-1843a-5p
- mmu-miR-1843b-5p
- mmu-miR-1896
- mmu-miR-193a-3p
- mmu-miR-193b-3p
- mmu-miR-3057-5p
- mmu-miR-3064-5p
- mmu-miR-3066-5p
- mmu-miR-3085-3p
- mmu-miR-3470a
- mmu-miR-434-3p
- mmu-miR-453
- mmu-miR-5103
- mmu-miR-546
- mmu-miR-592-5p
- mmu-miR-665-3p
- mmu-miR-669n
- mmu-miR-688
- mmu-miR-706
- mmu-miR-764-3p
- mmu-miR-7a-5p
- mmu-miR-7b-5p
- mmu-miR-871-5p
- mmu-miR-878-3p
